Organism: Homo sapiens
Source: DSigDB
Evidence: PubChem bioassay activity

Targets (1):
- MMP13 (matrix metallopeptidase 13)

Compound: CHEMBL462629
